Transcription factor: ZNF705E (zinc finger protein 705E, pseudogene)
Species: Homo sapiens
Database: ChEA3 tissue library, upper GI
Content: genes co-expressed with the factor in samples of this tissue

Co-expressed genes (300):
GCSHP3, IGHGP, BMS1P3, RP11-274B21.13, AC027682.1, OR5BK1P, DPPA2P4, RP11-73B2.6, RP11-84A14.6, PPP1R2P1, CTD-2285G11.1, RP11-702H23.2, PCBP2P1, AP005242.1, CTD-2547E10.6, RP11-141C7.5, AQP2, AL450992.6, RP11-495P10.10, RP11-100G15.12, RP11-403I13.9, RNF2P1, RP11-369J21.13, ACOT6, AC007272.3,
RP11-55J15.2, RP11-69H7.2, AC010642.2, RPL23AP1, GPR79P, HPD, ANTXRLP1, AC096579.13, SAA2-SAA4, SAA4, WHR1B, MT1DP, TRGV2, PDZK1P1, RP11-23J9.6, SPTLC1P1, OR7E28P, CYP4A26P, XXBAC-BPG32J3.20, RP3-511B24.5, SIGLEC22P, CH17-478G19.2, CYP4F25P, TSSK1B, RP11-885B4.2,
CLDN34, RP11-262H14.11, XXBAC-BPG181B23.6, IFITM4P, HHATL, TUBA3D, NBPF5P, OOSP1, PGBD4P3, AC114737.3, KRTAP5-2, RP11-1036E20.7, RP11-392E22.5, NUP210P3, SPDYE18, ANKRD20A17P, NLRP3P1, AGAP13P, DUXAP8, RP11-58C22.1, DEFB109B, AC003958.1, KRT41P, BMS1P7, ANTXRL,
RP11-303G3.6, IGKJ2, TRBV27, C5orf67, RP11-403P17.5, RBMY2CP, RBMY2DP, TUBA3E, AC018804.6, AC131097.4, IGKJ1, RP11-15B24.3, MED28P7, AC010547.9, RBMY2BP, RNY4P13, UBE2L4, MYBPC1, RP11-1221G12.2, PRSS51, BP-2171C21.2, AC004381.8, TSSK2, DDIT4L, NBPF7P,
FAM91A3P, RP11-690I21.3, TRIM17, RP11-236F9.2, RP11-231I13.2, LDC1P, HCG22, RP11-404P21.9, SNX18P26, RP11-157L3.6, TRGV1, GRIFIN, PARP4P3, RP11-96A1.4, TTN, IMPA1P1, SFTA3, FAM25BP, RP11-403I13.4, KRT18P7, OR8T1P, AP002884.2, RP11-645C24.4, ADAM21, TMSB4XP6,
DRC11L, RP5-1173I20.1, OR1H1P, BMS1P21, IGKV1D-33, UBE2L2, IGHE, KRT18P60, RP11-132M7.2, CTD-2313N18.7, AC007389.1, CATSPERZ, RP11-193F5.4, TPBGL, TRGV4, RP11-192N10.2, PFN1P10, OR6E1P, IGKJ4, PKD1L3, REG3G, RP11-23J9.7, AC093724.2, RP11-50E11.2, RP11-343C2.9,
HNRNPA1P7, RP11-65N13.6, AC144568.4, RP3-465N24.5, OR52V1P, CDRT15, ST3GAL1P1, RPL29P23, OR5BT1P, FAM90A12, ANKRD18CP, SIGLEC6, MRPS6P2, RP11-119D9.4, TRGV5, NUS1P2, FRG2KP, UMOD, TRGV3, OR6F1, RP11-848G14.2, C3orf85, CSPG4P13, RP11-119F19.4, RP11-402G3.5,
NRN1L, AC073464.7, RAB40AL, GAPDHS, RP11-723O4.3, ORM1, CALML3, KCNK4, RP11-346M5.1, TP53TG3D, RP13-210D15.9, CTD-2575K13.6, CYP2G1P, FAM238A, MYOT, CTC-250P20.2, IFNWP19, MAGEB17, RP11-403F21.4, UBE2Q2P11, ENPP7P4, RPL23AP51, KRT37, CEACAM20, OR5BA1P,
AC055876.1, RP11-12A20.11, ZBTB32, CDRT15P1, AKR1C8, RP11-402G3.3, KRT8P46, AF001550.9, SLC25A24P1, CACNA1S, RP11-508N22.9, ZP3RP, CPO, VWFP1, HSFY2, RP1-172N19.1, RP11-81A22.5, KRT8P47, EIF4BP2, LRRC37A15P, FGL1, RP11-119J18.1, UOX, SERTM2, RBBP4P2,
XX-FW81066F1.2, FAM187B2P, HMGN2P27, SYT14P1, RP11-506K19.1, SPATA20P1, LDHAL6B, LILRA3, MRPL35P3, ULK4P2, MYH7, AC012501.3, MT1CP, RP13-228J13.10, CAPN3, IGKV3OR2-268, DPYS, FDPSP7, RBMY2AP, BPIFB9P, RP13-210D15.4, C3orf80, RNASE2, AC092835.2, HSD3BP5,
YTHDF3, GOLGA8M, AL365273.1, RP5-1065J22.4, MAL2, RP11-440I14.4, RP11-551L14.8, PRAC2, HCG27, CLCA3P, CRP, RP1-172H20.4, CSPG4P5, SLC6A21P, RP11-613H2.1, IGKJ3, RP11-106M3.2, CTD-2007N20.1, ENPP7P3, RNF126P1, IL9RP3, AC098826.5, OR52H2P, RP11-454P7.3, BLID,
RP11-474N8.9, NDUFV2P1, AC068279.3, VENTXP6, FAM25C, CPSF1P1, RP11-343C2.7, CCDC179, FAM25G, GS1-259H13.13, HMGN2P35, OR2C3, RP11-605P22.1, GKN3P, PRR13P1, PPP1R2, RP11-123K3.4, RP11-433C9.3, FAM25A, KRT18P34, RP11-618P13.1, AC243587.1, HMGN2P5, PRSS44P, HMGN2P20
